GO term: negative regulation of calcium-mediated signaling
Species: Bos taurus
Database: Gene Ontology annotations
Description: Any process that stops, prevents, or reduces the frequency, rate or extent of calcium-mediated signaling.
Identifier: GO:0050849
Synonyms: down regulation of calcium-mediated signaling; down-regulation of calcium-mediated signaling; downregulation of calcium-mediated signaling; negative regulation of calcium-mediated signalling
Parent terms: is a regulation of calcium-mediated signaling; is a negative regulation of intracellular signal transduction
Regulates: negatively regulates calcium-mediated signaling
Child terms with annotated genes: negative regulation of calcineurin-mediated signaling (9)
Aspect: biological process
Evidence codes: IEA electronic annotation

Genes annotated directly (3):
- SLC24A4 (solute carrier family 24 member 4): involved in, IEA
- SLA2 (Src like adaptor 2): involved in, IEA
- A0AAA9S9T4: involved in, IEA

Further genes annotated to more specific terms (9):
HOMER3, FHL2, DYRK2, ATP2B4, CHP1, GSK3B, ACTN3, RCAN1, MYOZ2
